Cervical ribs
Homo sapiens, Human Phenotype Ontology gene annotations

Identifier: HP:0000891
Parent terms: is a Supernumerary ribs

Genes with this phenotype in their diseases (13):
- SF3B4 (splicing factor 3b subunit 4): Nager acrofacial dysostosis (OMIM:154400, 1/1)
- ACTB (actin beta): Becker Nevus Syndrome (OMIM:604919)
- GATA6 (GATA binding protein 6): heart defects, congenital, and other congenital anomalies (OMIM:600001, 1/4); Pancreatic hypoplasia-diabetes-congenital heart disease syndrome (ORPHA:2255, very rare)
- IFT57 (intraflagellar transport 57): orofaciodigital syndrome 18 (OMIM:617927)
- SON (SON DNA and RNA binding protein): ZTTK syndrome (OMIM:617140, 2/7); ZTTK syndrome (ORPHA:500150, occasional)
- SF3B2 (splicing factor 3b subunit 2): craniofacial microsomia 1 (OMIM:164210, 3/8)
- ANKRD11 (ankyrin repeat domain 11): KBG syndrome (OMIM:148050, 3/7); KBG syndrome (ORPHA:2332, frequent)
- GPC3 (glypican 3): Simpson-Golabi-Behmel syndrome type 1 (OMIM:312870)
- RUNX2 (RUNX family transcription factor 2): cleidocranial dysplasia 1 (OMIM:119600)
- RBM8A (RNA binding motif protein 8A): Thrombocytopenia-absent radius syndrome (ORPHA:3320, occasional); thrombocytopenia-absent radius syndrome (OMIM:274000, occasional)
- PDGFRB (platelet derived growth factor receptor beta): acroosteolysis-keloid-like lesions-premature aging syndrome (OMIM:601812, 1/4)
- AFF3 (ALF transcription elongation factor 3): KINSSHIP syndrome (OMIM:619297, 1/18)
- PUF60 (poly(U) binding splicing factor 60): 8q24.3 microdeletion syndrome (ORPHA:508488, occasional)
